Organism: Homo sapiens
Source: Gene Ontology annotations
Aspect: molecular function
Evidence codes: IBA biological aspect of ancestor; IDA direct assay; IEA electronic annotation; TAS traceable author statement

Genes annotated directly (2):
- ASRGL1 (asparaginase and isoaspartyl peptidase 1): enables, IDA PMID:19839645; IEA; IBA
- BACE1 (beta-secretase 1): enables, TAS

GO term: beta-aspartyl-peptidase activity
Catalysis of the cleavage of a beta-linked aspartic residue from the N-terminus of a polypeptide.
Identifier: GO:0008798
Parent terms: is a omega peptidase activity; is a threonine-type peptidase activity
